Organism: Schizosaccharomyces pombe
Source: Gene Ontology annotations
Aspect: molecular function
Evidence codes: IBA biological aspect of ancestor; IDA direct assay; IEA electronic annotation; ISS sequence or structural similarity

Genes annotated directly (2):
- ade9: enables, IEA; ISS; IBA
- thf1 (C1-5,6,7,8-tetrahydrofolate (THF) synthase, trifunctional enzyme Thf1): enables, IDA PMID:8226914; IEA; IBA

GO term: methenyltetrahydrofolate cyclohydrolase activity
Catalysis of the reaction: 5,10-methenyltetrahydrofolate + H2O = 10-formyltetrahydrofolate.
Identifier: GO:0004477
Synonyms: 5,10-methenyl-THF cyclohydrolase activity
Parent terms: is a cyclohydrolase activity
